Organism: Homo sapiens
Source: TFLink, small- and large-scale evidence (part 5 of 5)

Targets, continued:
ZSCAN2, ZSCAN20, ZSCAN21, ZSCAN22, ZSCAN23, ZSCAN25, ZSCAN26, ZSCAN29, ZSCAN30, ZSCAN31, ZSCAN32, ZSCAN5A, ZSCAN9, ZSWIM1, ZSWIM2, ZSWIM3, ZSWIM4, ZSWIM6, ZSWIM7, ZSWIM8, ZSWIM9, ZUP1, ZW10, ZWILCH, ZWINT,
ZXDC, ZYG11B, ZYX, ZZEF1, ZZZ3

Transcription factor: RBBP5 (RB binding protein 5, histone lysine methyltransferase complex subunit)
